hereditary spastic paraplegia 51
Homo sapiens, Rat Genome Database disease ontology annotations

A hereditary spastic paraplegia that has material basis in mutation in the AP4E1 gene on chromosome 15q21.

Identifier: DOID:0110803
Synonyms: autosomal dominant spastic paraplegia 51; CPSQ4; spastic quadriplegic cerebral palsy 4; SPG51
Parent terms: is a autosomal recessive disease; is a spastic quadriplegic cerebral palsy; is a hereditary spastic paraplegia
Evidence codes: IAGP association of genotype and phenotype

Genes annotated directly (1):
- AP4E1 (adaptor related protein complex 4 subunit epsilon 1): IAGP from ClinVar; IAGP from OMIM; IAGP from ClinVar PMID:25741868
